Organism: Caenorhabditis elegans
Source: WormEnrichr library Coexpression Predicted GO Molecular Function 2018
Set type: genes predicted for the term from their co-expression with genes already linked to it

Genes (158):
cpna-5, bar-1, cal-4, Y70G10A.3, tax-6, unc-10, pdfr-1, vhp-1, kvs-3, B0303.11, avr-14, odr-10, eat-4, flp-11, snt-3, seb-3, gpa-14, hif-1, inx-1, unc-77, glc-3, shl-1, unc-13, unc-36, gar-2,
daf-37, mef-2, ccch-1, unc-7, kvs-1, twk-17, C09D4.1, kcnl-4, pef-1, cex-2, saeg-1, kcc-2, unc-103, pgp-10, lgc-57, ckr-2, tom-1, gpa-2, prk-1, dop-5, egl-15, marc-5, pept-3, exp-2, flp-18,
cal-2, mdl-1, ckk-1, jun-1, F21D12.3, kin-29, unc-18, snt-4, slo-2, npr-27, unc-104, clip-1, pitp-1, ncx-4, kin-2, nac-3, C01C4.3, gpcp-1, unc-2, flp-13, jnk-1, pde-1, daf-7, kcnl-2, gbb-2,
flp-7, abts-3, dop-1, npr-16, cka-2, F43C9.2, dop-2, cest-26, tig-2, tps-1, avr-15, zyx-1, unc-49, sod-4, camt-1, pde-4, aat-5, lgc-30, egl-47, mrp-1, mec-1, lin-14, amt-3, kcnl-3, npr-28,
scd-2, lin-18, lgc-39, nep-2, gnrr-4, gem-1, trk-1, ptl-1, shw-1, tyra-3, gar-1, lgc-41, unc-9, npr-3, trp-1, rab-3, mgl-3, gbb-1, fbxl-1, shk-1, tmc-1, klp-4, egl-21, klu-2, sbt-1,
ida-1, npr-18, plc-1, aex-3, snt-5, egl-19, lgc-56, twk-8, sma-10, mgl-2, flp-9, dlk-1, gpa-3, ace-2, twk-7, lgc-50, tpa-1, arrd-17, cmk-1, unc-80, cha-1, unc-43, H10E21.5, gpa-7, tat-2,
unc-14, F10E7.9, clp-4, kcnl-1, dop-3, abt-2, unc-58, pde-6

Gene set: anion transmembrane transporter activity (GO:0008509)
